Organism: Homo sapiens
Source: GeneSigDB
Tissue: Prostate
Study organism: Human
Platform: affy_U133Plus2
Source paper: PMID 19351846, SuppTable31

Genes (37):
- ACP3 (acid phosphatase 3)
- ASNS (asparagine synthetase (glutamine-hydrolyzing))
- AURKA (aurora kinase A)
- AURKB (aurora kinase B)
- BCAP29 (B cell receptor associated protein 29)
- BIRC5 (baculoviral IAP repeat containing 5)
- BUB1 (BUB1 mitotic checkpoint serine/threonine kinase)
- BUB1B (BUB1 mitotic checkpoint serine/threonine kinase B)
- CCNA2 (cyclin A2)
- CCNB1 (cyclin B1)
- CCNB2 (cyclin B2)
- CCNE2 (cyclin E2)
- CDC16 (cell division cycle 16)
- CDC20 (cell division cycle 20)
- CDC25C (cell division cycle 25C)
- CDC6 (cell division cycle 6)
- CDC7 (cell division cycle 7)
- CDK1 (cyclin dependent kinase 1)
- CDKN3 (cyclin dependent kinase inhibitor 3)
- CHEK1 (checkpoint kinase 1)
- CRADD (CARD and death domain containing adaptor protein)
- DEPDC1 (DEP domain containing 1)
- ESPL1 (extra spindle pole bodies like 1, separase)
- F2R (coagulation factor II thrombin receptor)
- GTSE1 (G2 and S-phase expressed 1)
- HECA (HECA ribonucleoprotein granule regulator)
- MALT1 (MALT1 paracaspase)
- MCM5 (minichromosome maintenance complex component 5)
- NCAPG (non-SMC condensin I complex subunit G)
- PDSS2 (decaprenyl diphosphate synthase subunit 2)
- PLK1 (polo like kinase 1)
- RAB3B (RAB3B, member RAS oncogene family)
- SMC4 (structural maintenance of chromosomes 4)
- STK3 (serine/threonine kinase 3)
- TNFRSF10B (TNF receptor superfamily member 10b)
- TRMU (tRNA mitochondrial 2-thiouridylase)
- VEGFA (vascular endothelial growth factor A)

Signature: Prostate_Wang09_40genes
SI Table 3 OCM regulated cancer/apoptosis/cell cycle related genes
